Endometrial cancer
Homo sapiens, miEAA, miRPathDB WikiPathways mature

microRNAs (153):
hsa-miR-106a-5p, hsa-miR-1246, hsa-miR-487a-3p, hsa-miR-744-5p, hsa-miR-7157-5p, hsa-miR-1268a, hsa-miR-200c-5p, hsa-miR-487b-3p, hsa-miR-330-5p, hsa-miR-451a, hsa-miR-195-5p, hsa-miR-34c-3p, hsa-miR-25-3p, hsa-miR-7-5p, hsa-miR-132-3p, hsa-miR-208a-3p, hsa-miR-142-5p, hsa-miR-3157-5p, hsa-miR-875-5p, hsa-miR-196b-5p, hsa-miR-429, hsa-miR-196b-3p, hsa-miR-425-5p, hsa-miR-422a, hsa-miR-29a-3p,
hsa-miR-4682, hsa-miR-29c-3p, hsa-miR-6824-3p, hsa-miR-10b-5p, hsa-miR-638, hsa-miR-221-3p, hsa-miR-6074, hsa-miR-6072, hsa-miR-199a-5p, hsa-miR-200c-3p, hsa-miR-148a-5p, hsa-miR-4261, hsa-miR-125a-5p, hsa-miR-208b-3p, hsa-miR-22-3p, hsa-miR-490-5p, hsa-miR-3191-5p, hsa-miR-5089-3p, hsa-miR-34a-3p, hsa-miR-622, hsa-miR-448, hsa-miR-3648, hsa-miR-668-3p, hsa-miR-224-5p, hsa-miR-200a-3p,
hsa-miR-29b-3p, hsa-miR-138-5p, hsa-miR-23a-3p, hsa-miR-155-3p, hsa-miR-4524a-5p, hsa-miR-370-3p, hsa-miR-34a-5p, hsa-miR-6503-5p, hsa-miR-1199-3p, hsa-miR-27a-5p, hsa-miR-6891-3p, hsa-miR-125b-5p, hsa-miR-3169, hsa-miR-222-3p, hsa-miR-182-5p, hsa-miR-503-5p, hsa-miR-16-5p, hsa-miR-518c-3p, hsa-miR-889-5p, hsa-miR-184, hsa-miR-206, hsa-miR-7107-3p, hsa-miR-4527, hsa-miR-5010-3p, hsa-miR-193a-3p,
hsa-miR-203a-3p, hsa-miR-96-5p, hsa-miR-891b, hsa-miR-181a-5p, hsa-miR-4643, hsa-miR-193a-5p, hsa-miR-4633-3p, hsa-miR-151a-5p, hsa-miR-139-5p, hsa-miR-663a, hsa-miR-133a-3p, hsa-miR-150-3p, hsa-miR-7109-3p, hsa-miR-101-3p, hsa-miR-585-3p, hsa-miR-323b-3p, hsa-miR-1-5p, hsa-miR-9-3p, hsa-miR-15b-5p, hsa-miR-582-5p, hsa-miR-126-3p, hsa-miR-19a-3p, hsa-miR-28-5p, hsa-miR-8083, hsa-miR-30a-5p,
hsa-miR-6753-3p, hsa-miR-708-5p, hsa-miR-200b-3p, hsa-miR-214-3p, hsa-miR-424-5p, hsa-miR-497-5p, hsa-miR-326, hsa-miR-550a-3p, hsa-miR-449a, hsa-miR-892b, hsa-miR-27a-3p, hsa-miR-146a-5p, hsa-miR-145-5p, hsa-miR-128-3p, hsa-miR-95-3p, hsa-miR-4310, hsa-miR-105-5p, hsa-miR-6764-3p, hsa-miR-543, hsa-miR-2861, hsa-miR-542-3p, hsa-miR-148a-3p, hsa-miR-7845-5p, hsa-miR-19b-1-5p, hsa-miR-155-5p,
hsa-miR-6874-5p, hsa-miR-6500-5p, hsa-miR-3144-3p, hsa-miR-6069, hsa-miR-92a-1-5p, hsa-miR-365a-3p, hsa-miR-6765-5p, hsa-miR-654-3p, hsa-miR-21-5p, hsa-miR-26a-1-3p, hsa-miR-4689, hsa-miR-143-3p, hsa-miR-1268b, hsa-miR-34c-5p, hsa-miR-133b, hsa-miR-4691-3p, hsa-miR-15a-5p, hsa-miR-4632-3p, hsa-miR-494-3p, hsa-miR-135a-5p, hsa-miR-492, hsa-miR-378a-3p, hsa-miR-3927-5p, hsa-let-7a-5p, hsa-miR-34b-5p,
hsa-miR-4524b-5p, hsa-miR-152-3p, hsa-miR-148b-3p
